# immunoglobulin receptor binding

Organism: Homo sapiens
Source: Harmonizome dataset GO Molecular Function Annotations 2023
Set type: molecular function
Association: gene-molecular function associations from curated gene annotations
Measurement: association by literature curation

Interacting selectively and non-covalently with one or more specific sites on an immunoglobulin receptor molecule. (Gene Ontology, GO_0034987)

Genes (8):
IGHA2, IGHA1, CR2, JCHAIN, FGR, TARM1, IGHM, FES

Link: http://amigo.geneontology.org/amigo/term/GO:0034987
